Organism: Homo sapiens
Source: DisGeNET, all sources
Class: Neoplastic Process

Score below 0.1, mostly text-mined (8):
- TWIST1 (twist family bHLH transcription factor 1)
- BRCA1 (BRCA1 DNA repair associated)
- GNAS (GNAS complex locus)
- KDR (kinase insert domain receptor)
- KRAS (KRas proto-oncogene, GTPase)
- MDM2 (MDM2 proto-oncogene)
- VEGFA (vascular endothelial growth factor A)
- SATB2 (SATB homeobox 2)

Disease: Malignant neoplasm of appendix
UMLS: C0496779
